# vascular associated smooth muscle cell differentiation

Organism: Homo sapiens
Source: Harmonizome dataset GO Biological Process Annotations 2025
Set type: biological process
Association: gene-biological process associations from curated gene annotations
Measurement: association by literature curation

Genes (10):
- HEY2 (hes related family bHLH transcription factor with YRPW motif 2)
- EFEMP2 (EGF-like fibulin extracellular matrix protein 2)
- LOC102724023 (glutamine amidotransferase class 1 domain containing 3B)
- ENG (endoglin)
- MYOCD (myocardin)
- QKI (QKI, KH domain containing RNA binding)
- APLNR (apelin receptor)
- MESP1 (mesoderm posterior bHLH transcription factor 1)
- RAMP2 (receptor activity modifying protein 2)
- GATA6 (GATA binding protein 6)

Link: http://amigo.geneontology.org/amigo/term/GO:0035886
